NONHSAG047062
Homo sapiens, miEAA, NPInter mature

microRNAs (4):
- hsa-miR-488-3p
- hsa-miR-5590-3p
- hsa-miR-142-3p
- hsa-miR-186-3p
